Organism: Candida albicans SC5314
Source: Gene Ontology annotations
Aspect: molecular function
Evidence codes: IBA biological aspect of ancestor

Genes annotated directly (1):
- CAALFM_C205060CA: enables, IBA

GO term: sulfiredoxin activity
Catalysis of the reaction: peroxiredoxin-(S-hydroxy-S-oxocysteine) + ATP + 2 R-SH = peroxiredoxin-(S-hydroxycysteine) + ADP + phosphate + R-S-S-R.
Identifier: GO:0032542
Synonyms: peroxiredoxin-(S-hydroxy-S-oxocysteine) reductase activity; sulphiredoxin activity
Parent terms: is a antioxidant activity; is a oxidoreductase activity, acting on a sulfur group of donors
